GO term: prolactin secretion
Species: Gallus gallus
Database: Gene Ontology annotations
Description: The regulated release of prolactin, a peptide hormone that stimulates lactation, from secretory granules in the anterior pituitary.
Identifier: GO:0070459
Parent terms: is a protein secretion; is a peptide hormone secretion
Aspect: biological process
Evidence codes: IMP mutant phenotype; ISS sequence or structural similarity; TAS traceable author statement

Genes annotated directly (1):
- VIP (vasoactive intestinal peptide): involved in, IMP PMID:8536940; TAS PMID:9845667; ISS
